# TIGD3 (tigger transposable element derived 3)

Organism: Homo sapiens
Source: ChEA3 tissue library, urinary
Content: genes co-expressed with the factor in samples of this tissue

Co-expressed genes (300):
TUBG1 FKBPL ASF1B UBE2S ADISSP PSMD3 CFAP119 FEN1 SNRPB MAP6D1 FARSA KLHDC3 GRK6 RNASEH2A BCL2L12 EIF4A3 SAC3D1 CDCA5 SENP3 BYSL POMGNT2 ALYREF FZD9 MYBL2 C9orf40
PDXP RANGAP1 TEDC2 ARMC6 PLK1 DNAAF5 STIP1 DHX16 SSRP1 CCT7 ICMT PRMT5 POP7 RNF40 XRCC6 CDC6 CDC45 PYCR3 SGTA ATAD3A HROB RFC2 MRPL12 NOC2L RUVBL2
MCM2 PPP4C NABP2 PCNA SNAP47 FBL TOMM40 EPOP LSM4 THOP1 FNDC10 DLX4 TFDP1 ERAL1 CHAF1A SAE1 C19orf73 ABCF1 SNRPA MCM7 USP39 COPS3 NCAPH BOP1 PUSL1
UBE2M TCF19 HDHD5 CDC25A MRPL37 WNT10B WDR46 TOB2P1 NT5C3B KIF22 GTF3C5 YDJC CDC25C AGBL5 FBXW9 IPO4 MLST8 GEMIN4 CDX2 PPP2R5D BIRC5 TK1 TACC3 SPINK2 RDM1
PREB UNG MPV17L2 RPA2 SIGMAR1 KIFC1 RPUSD1 RAC3 EFTUD2 LRR1 ZWINT MRPL4 MRM3 HGH1 TMEM52 GBX1 CERS1 MPP2 DDX49 TMEM250 DCTPP1 LHX2 DAXX PPAN EIF5A
TRIM28 HNRNPAB RRM1 MAD2L2 H2AX MESP2 PDCD2L ABT1 CDC20 CCT3 CLPSL2 ALKBH1 MRPS34 CD2BP2 NAXE MDH2 PITX3 SNRPC KIF2C PKMYT1 TMEM106C CLPP EXOSC5 TTLL12 TEDC1
MCM4 RPL8 PPM1G THAP10 EIF3B XTBD1 ZNF768 SPINDOC ZNF689 MEN1 NOC4L RAD54L PAQR4 SLC39A3 NT5DC2 UFSP1 PGP TIMM17B DDX28 TP73 POLR3H KHSRP KPTN ELK1 NME1
DDX54 MIF TMEM198 TRIP13 NKX3-2 NCAPD3 LAGE3 PPP5C UBL7 DOLPP1 CDC34 DHFR PRMT1 MCM3 NAA10 RCC1 NHP2 MRPL38 NCAPD2 POLA2 POLD1 AURKA ADCK2 NCLN AKT1S1
PAGR1 BAG6 PRRT4 LMNB1 CTB-50L17.10 RPA1 ILF2 POC1A RPS2 GTSE1 CDCA8 LRWD1 PES1 TMUB1 HIRIP3 MRPL2 RECQL4 UBL4A LRRC59 POLR2E BRSK2 E2F1 LMNB2 GMNN ESS2
CALM3 THAP7 KIF4A JPH3 NKX2-5 JMJD4 C1QBP RP11-573D15.1 SLC35D3 DPF1 LRRC46 LBX1 PTBP1 INTS5 TLCD1 CDT1 U2AF2 ACLY GEMIN8P4 TUBB4B MRPL10 DCLRE1B GPS1 MRM1 SNRNP25
NTMT1 TCOF1 MRPS26 DARS2 GLO1 MRM2 DYNC2I2 NCDN WRNIP1 WDR5 PPIH EIF3I NKX2-8 DIRAS1 NELFB SNRPD3 VARS1 KPNA2 REEP2 PPIL1 HDAC3 FTSJ3 PRPF19 ORC1 PUF60
PRELID1 NELFE ADAT3 ZNF511 INTS14 PARP1 RBM42 TRAIP PRC1 PA2G4 CENPU NUP188 MRGBP NDC1 CDCA4 ZNF48 SLBP AURKB CENPQ NOP2 FOXM1 SYT3 MCM5 ENO1 PCGF6
